Organism: Canis lupus familiaris
Source: Gene Ontology annotations
Aspect: biological process
Evidence codes: IEA electronic annotation

Genes annotated directly: involved in, IEA (7):
- YAP1 (Yes1 associated transcriptional regulator)
- NOX4 (NADPH oxidase 4)
- PPCS (phosphopantothenoylcysteine synthetase)
- EDN1 (endothelin 1)
- ZNHIT1 (zinc finger HIT-type containing 1)
- EDNRA (endothelin receptor type A)
- WWTR1 (WW domain containing transcription regulator 1)

Further genes annotated to more specific terms (46):
SCN3B, RYR2, SGCZ, ATP1B1, TNNI2, TNNI1, GRK2, CASQ2, SCN10A, SGCD, SCN5A, KCNH2, CACNA2D1, SCN1A, KCNE3, KCNJ8, PKP2, A0A8I3P4I4, A0A8I3PYI8, MYL7, GPX1, TNNI3, SGCG, TCAP, MYL3,
KCNE2, TNNT2, KCNA5, GATA6, TTN, TRDN, TNNC1, CSRP3, CACNA1D, SCN2B, MYH7, SNTA1, SCN1B, KCNE5, MYL2, RANGRF, CACNB2, KCNQ1, DLG1, A0A8I3MQN7, MYL4

GO term: heart process
A circulatory system process carried out by the heart. The heart is a hollow, muscular organ, which, by contracting rhythmically, keeps up the circulation of the blood. The heart is a hollow, muscular organ, which, by contracting rhythmically, keeps up the circulation of the blood.
Identifier: GO:0003015
Parent terms: is a circulatory system process
Child terms with annotated genes: heart contraction (46)
